Adult stem cell, Bone marrow
Mus musculus, CellMarker 2.0

Papers: Single cell transcriptomics identifies a unique adipose lineage cell population that regulates bone marrow environment. eLife 2020 (PMID 32286228)
Tissue: Bone marrow
Condition: normal

Marker genes (3):
- Cd34 (CD34 antigen): experiment (PMID 32286228)
- Ly6a (lymphocyte antigen 6 family member A): experiment (PMID 32286228)
- Thy1 (thymus cell antigen 1, theta): experiment (PMID 32286228)
